# STK25

Organism: Homo sapiens
Source: miEAA, NPInter mature

microRNAs (24):
- hsa-miR-1224-3p
- hsa-miR-1306-3p
- hsa-miR-143-3p
- hsa-miR-154-3p
- hsa-miR-15b-5p
- hsa-miR-16-1-3p
- hsa-miR-186-3p
- hsa-miR-195-3p
- hsa-miR-216a-3p
- hsa-miR-223-3p
- hsa-miR-338-3p
- hsa-miR-34a-3p
- hsa-miR-370-3p
- hsa-miR-424-5p
- hsa-miR-449a
- hsa-miR-449b-3p
- hsa-miR-4770
- hsa-miR-491-3p
- hsa-miR-497-3p
- hsa-miR-503-3p
- hsa-miR-6088
- hsa-miR-665
- hsa-miR-6893-3p
- hsa-miR-874-3p
